Organism: Homo sapiens
Source: Harmonizome dataset GeneSigDB Published Gene Signatures
Set type: PubMedID
Association: gene-PubMedID associations by PubMedID of publication reporting gene signature
Measurement: association by data aggregation

Genes (229):
AADAC ADAMDEC1 AIRE ALDH1A1 AMPH ANKRD2 ANTXR1 ANXA8 AP1M2 APOBEC1 APOC1 APOD AQP3 AQP5 AREG ARG1 ARHGEF16 ART1 ART4 ATP6V1C2 B3GALT5 BCAS1 BEX2 BMP7 BSPRY
CA6 CADPS2 CALML3 CAV2 CAVIN2 CCND1 CDC50B CDH1 CELSR1 CLCA2 CLDN10 CLDN3 CLDN7 CLMN COL11A1 COL16A1 COL17A1 COL18A1 COL4A1 COL7A1 COL9A1 COL9A3 COMP CPE CREB3L3
CRYM CTSC CXADR CXCL10 CXCL13 CYP1B1 CYP2F1 DAPK2 DCN DDIT4L DKK3 DPP4 DPYSL3 DSP ECM1 ECRG4 EDAR EFEMP1 EGR2 EHF ELF4 ELF5 EMB EPHA7 F3
FBLN2 FBP1 FOXC1 FOXG1 FXYD3 GABRP GALNT3 GALNT6 GAS1 GAS6 GATA2 GATA3 GGT1 GLYCAM1 H2BC27P HMGA2 HPN HS3ST1 HUNK IGFBP2 IL18R1 IL1B IL33R IRF6 IRX4
ITGA11 ITGA8 ITGB4 ITM2A JAG2 KCNMB4 KDF1 KHDRBS3 KIT KLK7 KY LAMB3 LAMC2 LCN2 LGALS7 LHX2 LMTK1 LRRC17 LTF LY6D MAL2 MATN2 MDK MEST MGAT3
MGST2 MMP13 MMP2 MOXD1 MRGPRF MRPS17 MS4A8 MSLN MUC4 MYB MYH6 NFE2L3 NFIB NHSL1 NICN1 NKD1 NKD2 OGN OR8G5 PADI3 PALMD PCOLCE PDGFRA PERP PGCKA1
PGLYRP1 PGLYRP2 PGM2L1 PKP1 PLAC8 PLCB4 PLEKHB1 PLEKHS1 PLET1 PLPPR4 PMAIP1 POSTN POU2AF1 PPFIBP2 PPP1R14C PRLR PRSS12 PTHLH PTPRZ1 PTX3 RASL11B RBP7 RHPN2 RNF128 ROBO1
RPS6KL1 S100A4 S100A6 S100A8 S100A9 S100B SCRG1 SCT SDC2 SEMA3B SERPINB11 SERPINB5 SERPINE2 SERPINF1 SERPINH1 SFRP1 SFRP2 SFTPD SIN3B SLC14A1 SLC2A4 SLC30A2 SLC5A8 SLC6A15 SNAI2
SNORC SOSTDC1 SPINT2 SPP1 ST14 STAG3 SULT1D1P SYT6 TFAP2C TFCP2L1 THBS4 TIMP3 TJP3 TM4SF1 TMPRSS4 TNFRSF19 TP63 TPD52L1 TRIM29 TRIM3 TTPA TWIST1 ULK1 VCAM1 VEGFC
WFDC2 WIF1 WNT10A XIST

Gene set: 18394172-S3GeneList
Study: PMID:18394172
Link: http://genesigdb.org/genesigdb/signaturedetail.jsp?signatureId=18394172-S3GeneList
